# KIF13A

Organism: Homo sapiens
Source: miEAA, miRTarBase mature

microRNAs (55):
- hsa-miR-302a-3p
- hsa-miR-3177-5p
- hsa-miR-4482-3p
- hsa-miR-520b-3p
- hsa-miR-429
- hsa-miR-1468-3p
- hsa-let-7f-2-3p
- hsa-miR-4295
- hsa-miR-130b-3p
- hsa-miR-3941
- hsa-miR-520d-3p
- hsa-miR-520e-3p
- hsa-miR-7847-3p
- hsa-miR-548g-5p
- hsa-miR-302b-3p
- hsa-miR-519a-3p
- hsa-miR-373-3p
- hsa-miR-302c-3p
- hsa-miR-124-3p
- hsa-miR-548f-5p
- hsa-miR-3689d
- hsa-miR-454-3p
- hsa-miR-548aw
- hsa-miR-329-3p
- hsa-miR-130a-3p
- hsa-miR-302e
- hsa-miR-519c-3p
- hsa-miR-5680
- hsa-miR-1185-1-3p
- hsa-miR-603
- hsa-miR-548aj-5p
- hsa-miR-301a-3p
- hsa-miR-7159-3p
- hsa-miR-520c-3p
- hsa-miR-520a-3p
- hsa-miR-203a-3p
- hsa-miR-200c-3p
- hsa-miR-8485
- hsa-miR-511-3p
- hsa-miR-548x-5p
- hsa-miR-3650
- hsa-miR-200b-3p
- hsa-miR-3666
- hsa-miR-1185-2-3p
- hsa-miR-19b-3p
- hsa-miR-342-3p
- hsa-miR-362-3p
- hsa-miR-519b-3p
- hsa-miR-19a-3p
- hsa-miR-302d-3p
- hsa-miR-1284
- hsa-miR-301b-3p
- hsa-miR-6851-5p
- hsa-miR-3613-3p
- hsa-miR-372-3p
